Gene set: Xerostomia
Species: Homo sapiens
Database: Harmonizome dataset CTD Gene-Disease Associations
Description: Dryness of the mouth due to salivary gland dysfunction. (Human Phenotype Ontology, HP_0000217)
Link: http://ctdbase.org/detail.go?type=disease&acc=MESH:D014987
Set type: disease
Association: gene-disease associations by manual literature curation
Measurement: association by literature curation

Genes (113):
SLC22A2 CYP2D6 HTR2C BDNF FOS CYP3A4 CAT CASP3 ABCB1 SLC6A4 PRL KCNH2 TNF HTR2A NPY CYP2C19 IL6 HMGCS1 FOSB ARC SOD1 HTR1A SERPINA3 VEGFA DRD2
SLC6A3 NTRK2 RELA CTNNB1 TAC1 CREB1 EGR1 GRIA2 POMC OPRM1 DRD1 GAD1 NUPR1 GDPD3 SREBF2 SLC2A3 TAGLN NR3C1 GABRA1 GRIA1 MAPK14 PENK IFNG MAPK1 CDK5
INHBE BCL2 CRH IL2 PDYN GSTP1 BAX GAD2 CNR1 DEPP1 FNDC4 TH HRH1 GRIK2 GRIA3 MAPK8 KCNJ3 AVP EGR2 NR0B2 NFKB1 SYP COMT FAS IL1A
SERPINI1 IL1B GFRA2 MAP2 JUN CCND1 ASNS OPRL1 GDNF MAPK3 AKT1 PTGS2 TIMP2 WIPI1 GRIN2A NOS2 GRIN2B HOMER1 GRIK5 DLST ADORA1 INS CES2 NPTX2 GRIN1
PRKCB GSK3B JUNB LEP HTR1B KCNJ6 EGFR SCD NPPA GAL GH1 CYP3A5 CYP1A2
